PMC10236829-12885 2023 10961 MOESM3 ESM.pdf-19-ZNF43 ZNF43
Homo sapiens, Enrichr library Rummagene transcription factors

Study: PMC10236829
Set type: gene sets mined from supplementary tables of open-access papers
Resource: https://rummagene.com/

Genes (28):
AREG, CDH1, CDK2, CEBPB, EHF, GNA12, IL18, IRF3, JAG2, LONP1, MTOR, NFE2L2, PIK3CB, RABL6, RPS6KA3, TLR7, TLR9, VIM, ZNF117, ZNF490, ZNF595, ZNF708, ZNF716, ZNF718, ZNF726,
ZNF728, ZNF732, ZNF90
